# piRNA processing

Organism: Xenopus tropicalis
Source: Gene Ontology annotations
Aspect: biological process
Evidence codes: IBA biological aspect of ancestor; ISS sequence or structural similarity

A process leading to the generation of a functional piRNA. piRNAs (Piwi-associated RNAs) are a class of 24- to 30-nucleotide RNAs derived from repeat or complex DNA sequence elements and processed by a Dicer-independent mechanism.

Genes annotated directly (2):
- mael (maelstrom spermatogenic transposon silencer): acts upstream of or within, ISS | involved in, IBA
- henmt1 (HEN methyltransferase 1): acts upstream of or within, ISS | involved in, IBA

Genes annotated directly: involved in, IBA (9):
exd1, fkbp6, piwil3, piwil4, pld6, tdrd1, tdrd6, tdrd7, tdrkh

Identifier: GO:0034587
Synonyms: piRNA biogenesis; PIWI-associated RNA biogenesis; PIWI-associated RNA processing
Parent terms: is a regulatory ncRNA processing
